Organism: Homo sapiens
Source: TransmiR v3, ChIP-seq

Level 1: binding at a predicted promoter (184):
hsa-let-7a-1, hsa-let-7a-3, hsa-let-7b, hsa-let-7d, hsa-let-7f-1, hsa-mir-101-1, hsa-mir-10392, hsa-mir-10393, hsa-mir-10394, hsa-mir-10395, hsa-mir-10396b, hsa-mir-10397, hsa-mir-10398, hsa-mir-10400, hsa-mir-10401, hsa-mir-10522, hsa-mir-10523, hsa-mir-107, hsa-mir-1179, hsa-mir-1180, hsa-mir-1183, hsa-mir-1184-1, hsa-mir-12114, hsa-mir-12119, hsa-mir-12121,
hsa-mir-12122, hsa-mir-12127, hsa-mir-12129, hsa-mir-12130, hsa-mir-12133, hsa-mir-12136, hsa-mir-1225, hsa-mir-1234, hsa-mir-1268b, hsa-mir-1271, hsa-mir-1285-2, hsa-mir-129-2, hsa-mir-1296, hsa-mir-1302-10, hsa-mir-1302-2, hsa-mir-1302-3, hsa-mir-1303, hsa-mir-146b, hsa-mir-1470, hsa-mir-1538, hsa-mir-15a, hsa-mir-16-1, hsa-mir-1843, hsa-mir-190a, hsa-mir-197,
hsa-mir-21, hsa-mir-219a-1, hsa-mir-2355, hsa-mir-23b, hsa-mir-24-1, hsa-mir-26b, hsa-mir-27b, hsa-mir-2861, hsa-mir-3085, hsa-mir-3124, hsa-mir-3143, hsa-mir-3145, hsa-mir-3155a, hsa-mir-3180-1, hsa-mir-3180-2, hsa-mir-3180-3, hsa-mir-3180-4, hsa-mir-3180-5, hsa-mir-3184, hsa-mir-3188, hsa-mir-3190, hsa-mir-3199-1, hsa-mir-3202-1, hsa-mir-339, hsa-mir-33b,
hsa-mir-3609, hsa-mir-3613, hsa-mir-3619, hsa-mir-3648-1, hsa-mir-3649, hsa-mir-3650, hsa-mir-3661, hsa-mir-3665, hsa-mir-3671, hsa-mir-3675, hsa-mir-3678, hsa-mir-3688-2, hsa-mir-3913-1, hsa-mir-3913-2, hsa-mir-3928, hsa-mir-3960, hsa-mir-4287, hsa-mir-4296, hsa-mir-4464, hsa-mir-4466, hsa-mir-4486, hsa-mir-4488, hsa-mir-449a, hsa-mir-449b, hsa-mir-449c,
hsa-mir-4501, hsa-mir-4508, hsa-mir-4520-2, hsa-mir-4521, hsa-mir-4522, hsa-mir-4530, hsa-mir-4638, hsa-mir-4659b, hsa-mir-4660, hsa-mir-4665, hsa-mir-4667, hsa-mir-4669, hsa-mir-4672, hsa-mir-4674, hsa-mir-4683, hsa-mir-4712, hsa-mir-4724, hsa-mir-4728, hsa-mir-4733, hsa-mir-4737, hsa-mir-4746, hsa-mir-4751, hsa-mir-4754, hsa-mir-4757, hsa-mir-4762,
hsa-mir-4763, hsa-mir-4784, hsa-mir-4794, hsa-mir-4795, hsa-mir-4797, hsa-mir-5004, hsa-mir-5087, hsa-mir-5188, hsa-mir-548f-3, hsa-mir-548x-2, hsa-mir-5584, hsa-mir-564, hsa-mir-568, hsa-mir-5692c-2, hsa-mir-5693, hsa-mir-5696, hsa-mir-5703, hsa-mir-5787, hsa-mir-591, hsa-mir-6073, hsa-mir-6077, hsa-mir-6081, hsa-mir-6090, hsa-mir-6131, hsa-mir-639,
hsa-mir-6505, hsa-mir-651, hsa-mir-6511a-2, hsa-mir-6529, hsa-mir-670, hsa-mir-6720, hsa-mir-6721, hsa-mir-6724-1, hsa-mir-6724-2, hsa-mir-6724-3, hsa-mir-6724-4, hsa-mir-6730, hsa-mir-6736, hsa-mir-6737, hsa-mir-6769b, hsa-mir-6770-2, hsa-mir-6773, hsa-mir-6777, hsa-mir-6810, hsa-mir-6842, hsa-mir-6859-2, hsa-mir-6880, hsa-mir-7-2, hsa-mir-7112, hsa-mir-718,
hsa-mir-760, hsa-mir-7845, hsa-mir-8075, hsa-mir-8076, hsa-mir-9-1, hsa-mir-9718, hsa-mir-9851, hsa-mir-9898, hsa-mir-9903

Level 2: binding at a promoter supported by high-throughput data (541):
hsa-let-7f-2, hsa-let-7g, hsa-let-7i, hsa-mir-101-2, hsa-mir-103a-1, hsa-mir-103a-2, hsa-mir-106b, hsa-mir-10a, hsa-mir-1178, hsa-mir-1181, hsa-mir-1182, hsa-mir-1224, hsa-mir-1226, hsa-mir-1227, hsa-mir-1236, hsa-mir-1238, hsa-mir-1244-1, hsa-mir-1248, hsa-mir-1254-1, hsa-mir-1255b-2, hsa-mir-1256, hsa-mir-1262, hsa-mir-1273c, hsa-mir-1273d, hsa-mir-1276,
hsa-mir-1277, hsa-mir-1278, hsa-mir-1281, hsa-mir-1285-1, hsa-mir-1288, hsa-mir-1289-1, hsa-mir-1291, hsa-mir-1292, hsa-mir-1293, hsa-mir-1294, hsa-mir-1302-11, hsa-mir-1304, hsa-mir-1306, hsa-mir-1307, hsa-mir-1322, hsa-mir-1343, hsa-mir-140, hsa-mir-1469, hsa-mir-148b, hsa-mir-1537, hsa-mir-1539, hsa-mir-15b, hsa-mir-16-2, hsa-mir-17, hsa-mir-181a-1,
hsa-mir-181a-2, hsa-mir-181b-1, hsa-mir-181b-2, hsa-mir-182, hsa-mir-1825, hsa-mir-183, hsa-mir-186, hsa-mir-18a, hsa-mir-1908, hsa-mir-1909, hsa-mir-191, hsa-mir-1913, hsa-mir-1914, hsa-mir-19a, hsa-mir-19b-1, hsa-mir-20a, hsa-mir-210, hsa-mir-2110, hsa-mir-2116, hsa-mir-218-1, hsa-mir-2276, hsa-mir-2277, hsa-mir-2278, hsa-mir-2467, hsa-mir-25,
hsa-mir-26a-2, hsa-mir-2909, hsa-mir-29b-2, hsa-mir-29c, hsa-mir-301a, hsa-mir-3064, hsa-mir-30a, hsa-mir-30b, hsa-mir-30c-1, hsa-mir-30c-2, hsa-mir-30d, hsa-mir-30e, hsa-mir-3115, hsa-mir-3120, hsa-mir-3121, hsa-mir-3122, hsa-mir-3127, hsa-mir-3130-2, hsa-mir-3133, hsa-mir-3136, hsa-mir-3137, hsa-mir-3138, hsa-mir-3140, hsa-mir-3146, hsa-mir-3150a,
hsa-mir-3153, hsa-mir-3157, hsa-mir-3158-1, hsa-mir-3160-1, hsa-mir-3162, hsa-mir-3163, hsa-mir-3164, hsa-mir-3165, hsa-mir-3173, hsa-mir-3175, hsa-mir-3176, hsa-mir-3177, hsa-mir-3179-1, hsa-mir-3179-4, hsa-mir-3181, hsa-mir-3192, hsa-mir-3193, hsa-mir-3198-2, hsa-mir-3199-2, hsa-mir-32, hsa-mir-320a, hsa-mir-320b-2, hsa-mir-324, hsa-mir-326, hsa-mir-33a,
hsa-mir-340, hsa-mir-345, hsa-mir-3605, hsa-mir-3607, hsa-mir-3610, hsa-mir-3611, hsa-mir-3614, hsa-mir-3615, hsa-mir-3618, hsa-mir-3620, hsa-mir-3621, hsa-mir-3651, hsa-mir-3652, hsa-mir-3653, hsa-mir-3654, hsa-mir-3655, hsa-mir-3656, hsa-mir-3657, hsa-mir-3658, hsa-mir-3662, hsa-mir-3677, hsa-mir-3680-1, hsa-mir-3680-2, hsa-mir-3684, hsa-mir-3691,
hsa-mir-378d-2, hsa-mir-378j, hsa-mir-3912, hsa-mir-3916, hsa-mir-3917, hsa-mir-3922, hsa-mir-3926-1, hsa-mir-3939, hsa-mir-3940, hsa-mir-3941, hsa-mir-3942, hsa-mir-3944, hsa-mir-423, hsa-mir-425, hsa-mir-4258, hsa-mir-4263, hsa-mir-4292, hsa-mir-4295, hsa-mir-4297, hsa-mir-4306, hsa-mir-4308, hsa-mir-4315-1, hsa-mir-4315-2, hsa-mir-4326, hsa-mir-4421,
hsa-mir-4422, hsa-mir-4428, hsa-mir-4434, hsa-mir-4440, hsa-mir-4441, hsa-mir-4444-1, hsa-mir-4448, hsa-mir-4449, hsa-mir-4452, hsa-mir-4453, hsa-mir-4459, hsa-mir-4467, hsa-mir-4470, hsa-mir-4473, hsa-mir-4474, hsa-mir-4479, hsa-mir-4482, hsa-mir-4485, hsa-mir-4498, hsa-mir-4504, hsa-mir-4511, hsa-mir-4512, hsa-mir-4515, hsa-mir-4517, hsa-mir-4519,
hsa-mir-4523, hsa-mir-4525, hsa-mir-4534, hsa-mir-454, hsa-mir-4633, hsa-mir-4637, hsa-mir-4639, hsa-mir-4642, hsa-mir-4644, hsa-mir-4646, hsa-mir-4647, hsa-mir-4648, hsa-mir-4651, hsa-mir-4653, hsa-mir-4655, hsa-mir-4657, hsa-mir-4658, hsa-mir-4659a, hsa-mir-4663, hsa-mir-4664, hsa-mir-4666a, hsa-mir-4668, hsa-mir-4673, hsa-mir-4676, hsa-mir-4677,
hsa-mir-4680, hsa-mir-4681, hsa-mir-4684, hsa-mir-4688, hsa-mir-4690, hsa-mir-4691, hsa-mir-4706, hsa-mir-4707, hsa-mir-4720, hsa-mir-4721, hsa-mir-4723, hsa-mir-4727, hsa-mir-4730, hsa-mir-4738, hsa-mir-4742, hsa-mir-4745, hsa-mir-4747, hsa-mir-4748, hsa-mir-4749, hsa-mir-4750, hsa-mir-4753, hsa-mir-4755, hsa-mir-4761, hsa-mir-4764, hsa-mir-4765,
hsa-mir-4766, hsa-mir-4771-2, hsa-mir-4775, hsa-mir-4779, hsa-mir-4781, hsa-mir-4782, hsa-mir-4786, hsa-mir-4796, hsa-mir-4800, hsa-mir-4803, hsa-mir-4804, hsa-mir-484, hsa-mir-491, hsa-mir-4999, hsa-mir-499a, hsa-mir-5000, hsa-mir-5001, hsa-mir-5006, hsa-mir-5009, hsa-mir-5010, hsa-mir-504, hsa-mir-5047, hsa-mir-5088, hsa-mir-5089, hsa-mir-5090,
hsa-mir-5091, hsa-mir-5094, hsa-mir-5096, hsa-mir-5187, hsa-mir-5189, hsa-mir-5192, hsa-mir-5194, hsa-mir-544b, hsa-mir-548a-3, hsa-mir-548ac, hsa-mir-548al, hsa-mir-548ar, hsa-mir-548at, hsa-mir-548aw, hsa-mir-548bb, hsa-mir-548d-1, hsa-mir-548e, hsa-mir-548h-3, hsa-mir-548j, hsa-mir-548k, hsa-mir-548l, hsa-mir-548o-2, hsa-mir-548s, hsa-mir-548u, hsa-mir-550a-2,
hsa-mir-551b, hsa-mir-553, hsa-mir-554, hsa-mir-555, hsa-mir-558, hsa-mir-5581, hsa-mir-5582, hsa-mir-5585, hsa-mir-5587, hsa-mir-562, hsa-mir-5690, hsa-mir-5695, hsa-mir-5697, hsa-mir-5706, hsa-mir-571, hsa-mir-578, hsa-mir-579, hsa-mir-580, hsa-mir-581, hsa-mir-582, hsa-mir-583, hsa-mir-586, hsa-mir-588, hsa-mir-589, hsa-mir-590,
hsa-mir-593, hsa-mir-597, hsa-mir-598, hsa-mir-600, hsa-mir-601, hsa-mir-6070, hsa-mir-6075, hsa-mir-6079, hsa-mir-6084, hsa-mir-611, hsa-mir-612, hsa-mir-6125, hsa-mir-613, hsa-mir-6133, hsa-mir-616, hsa-mir-6165, hsa-mir-619, hsa-mir-621, hsa-mir-623, hsa-mir-624, hsa-mir-625, hsa-mir-626, hsa-mir-627, hsa-mir-628, hsa-mir-629,
hsa-mir-630, hsa-mir-632, hsa-mir-634, hsa-mir-635, hsa-mir-636, hsa-mir-637, hsa-mir-638, hsa-mir-641, hsa-mir-643, hsa-mir-644a, hsa-mir-647, hsa-mir-648, hsa-mir-6500, hsa-mir-6501, hsa-mir-6506, hsa-mir-6508, hsa-mir-6511a-1, hsa-mir-6511b-1, hsa-mir-6511b-2, hsa-mir-6512, hsa-mir-6514, hsa-mir-6515, hsa-mir-6516, hsa-mir-658, hsa-mir-659,
hsa-mir-664a, hsa-mir-664b, hsa-mir-671, hsa-mir-6719, hsa-mir-6726, hsa-mir-6727, hsa-mir-6728, hsa-mir-6729, hsa-mir-6732, hsa-mir-6733, hsa-mir-6734, hsa-mir-6735, hsa-mir-6739, hsa-mir-6740, hsa-mir-6741, hsa-mir-6742, hsa-mir-6743, hsa-mir-6747, hsa-mir-6748, hsa-mir-6749, hsa-mir-6750, hsa-mir-6751, hsa-mir-6752, hsa-mir-6755, hsa-mir-6756,
hsa-mir-6758, hsa-mir-6759, hsa-mir-6761, hsa-mir-6762, hsa-mir-6763, hsa-mir-6764, hsa-mir-6766, hsa-mir-6768, hsa-mir-6769a, hsa-mir-6770-1, hsa-mir-6770-3, hsa-mir-6775, hsa-mir-6776, hsa-mir-6778, hsa-mir-6779, hsa-mir-6780b, hsa-mir-6781, hsa-mir-6783, hsa-mir-6784, hsa-mir-6785, hsa-mir-6786, hsa-mir-6789, hsa-mir-6790, hsa-mir-6793, hsa-mir-6796,
hsa-mir-6797, hsa-mir-6798, hsa-mir-6799, hsa-mir-6800, hsa-mir-6801, hsa-mir-6802, hsa-mir-6803, hsa-mir-6804, hsa-mir-6805, hsa-mir-6806, hsa-mir-6807, hsa-mir-6812, hsa-mir-6814, hsa-mir-6815, hsa-mir-6816, hsa-mir-6818, hsa-mir-6819, hsa-mir-6820, hsa-mir-6821, hsa-mir-6822, hsa-mir-6824, hsa-mir-6825, hsa-mir-6826, hsa-mir-6827, hsa-mir-6831,
hsa-mir-6832, hsa-mir-6833, hsa-mir-6834, hsa-mir-6835, hsa-mir-6837, hsa-mir-6838, hsa-mir-6839, hsa-mir-6840, hsa-mir-6843, hsa-mir-6844, hsa-mir-6846, hsa-mir-6847, hsa-mir-6848, hsa-mir-6849, hsa-mir-6850, hsa-mir-6851, hsa-mir-6852, hsa-mir-6853, hsa-mir-6854, hsa-mir-6855, hsa-mir-6856, hsa-mir-6857, hsa-mir-6859-1, hsa-mir-6859-3, hsa-mir-6861,
hsa-mir-6862-1, hsa-mir-6862-2, hsa-mir-6866, hsa-mir-6868, hsa-mir-6869, hsa-mir-6870, hsa-mir-6873, hsa-mir-6874, hsa-mir-6877, hsa-mir-6878, hsa-mir-6881, hsa-mir-6882, hsa-mir-6883, hsa-mir-6884, hsa-mir-6885, hsa-mir-6886, hsa-mir-6888, hsa-mir-6889, hsa-mir-6890, hsa-mir-6891, hsa-mir-6892, hsa-mir-6893, hsa-mir-6894, hsa-mir-6895, hsa-mir-7-1,
hsa-mir-7106, hsa-mir-7108, hsa-mir-7109, hsa-mir-7110, hsa-mir-7111, hsa-mir-7113, hsa-mir-7114, hsa-mir-7150, hsa-mir-7160, hsa-mir-7161, hsa-mir-744, hsa-mir-761, hsa-mir-762, hsa-mir-765, hsa-mir-766, hsa-mir-769, hsa-mir-7705, hsa-mir-7706, hsa-mir-7851, hsa-mir-7856, hsa-mir-7974, hsa-mir-7976, hsa-mir-8055, hsa-mir-8072, hsa-mir-8077,
hsa-mir-8086, hsa-mir-877, hsa-mir-921, hsa-mir-922, hsa-mir-92a-1, hsa-mir-92b, hsa-mir-93, hsa-mir-933, hsa-mir-937, hsa-mir-939, hsa-mir-940, hsa-mir-942, hsa-mir-943, hsa-mir-95, hsa-mir-96, hsa-mir-98

Transcription factor: ASXL1 (ASXL transcriptional regulator 1)
